# cobalamin transport

Organism: Homo sapiens
Source: Harmonizome dataset GO Biological Process Annotations 2025
Set type: biological process
Association: gene-biological process associations from curated gene annotations
Measurement: association by literature curation

The directed movement of cobalamin (vitamin B12), a water-soluble vitamin characterized by possession of a corrin nucleus containing a cobalt atom, into, out of or within a cell, or between cells, by means of some agent such as a transporter or pore. (Gene Ontology, GO_0015889)

Genes (9):
ABCC1, ABCD4, AMN, CBLIF, CD320, CUBN, LRP2, TCN1, TCN2

Link: http://amigo.geneontology.org/amigo/term/GO:0015889
